# NPTX2

Organism: Homo sapiens
Source: miEAA, miRTarBase mature

microRNAs (35):
hsa-miR-1199-5p, hsa-miR-1248, hsa-miR-129-1-3p, hsa-miR-129-2-3p, hsa-miR-135b-3p, hsa-miR-148b-5p, hsa-miR-20b-3p, hsa-miR-3137, hsa-miR-3614-3p, hsa-miR-3686, hsa-miR-423-3p, hsa-miR-4279, hsa-miR-4300, hsa-miR-4303, hsa-miR-4659a-3p, hsa-miR-4659b-3p, hsa-miR-4762-3p, hsa-miR-4778-3p, hsa-miR-5088-3p, hsa-miR-5197-5p, hsa-miR-5584-5p, hsa-miR-5591-5p, hsa-miR-576-5p, hsa-miR-6090, hsa-miR-6726-5p,
hsa-miR-6750-5p, hsa-miR-6751-3p, hsa-miR-6822-5p, hsa-miR-6827-5p, hsa-miR-6856-3p, hsa-miR-6871-5p, hsa-miR-6874-3p, hsa-miR-6886-3p, hsa-miR-920, hsa-miR-9500
